Organism: Mus musculus
Source: miEAA, NPInter precursor

microRNAs (1):
mmu-mir-150

microRNA set: NONMMUG044549
